Vision Disorders
Homo sapiens, Comparative Toxicogenomics Database

Identifier: MESH:D014786

Marker or mechanism genes (9):
- CLN5 (CLN5 lysosomal BMP synthase): PMID 24804307
- TSEN34 (tRNA splicing endonuclease subunit 34): PMID 18711368
- TSEN2 (tRNA splicing endonuclease subunit 2): PMID 18711368
- TSEN54 (tRNA splicing endonuclease subunit 54): PMID 18711368
- CLN6 (CLN6 transmembrane ER protein): PMID 23789114
- TTPA (alpha tocopherol transfer protein): PMID 10896705
- ATXN7 (ataxin 7): PMID 25664129
- PPT1 (palmitoyl-protein thioesterase 1): PMID 24804307
- CLN3 (CLN3 lysosomal/endosomal transmembrane protein, battenin): PMID 24804307

Therapeutic target genes (1):
- SARM1 (sterile alpha and TIR motif containing 1): PMID 35163535
